Compound: GSK1379742A
Species: Homo sapiens
Database: Probes & Drugs

Targets (8):
- DHCR24 (24-dehydrocholesterol reductase): inhibitor; biochemical pActivity 5.97
- CDK1 (cyclin dependent kinase 1): inhibitor; biochemical pActivity 5.75
- ADK (adenosine kinase): inhibitor; biochemical pActivity 5.97
- TP53RK (TP53 regulating kinase): inhibitor; biochemical pActivity 5.64
- ACAD8 (acyl-CoA dehydrogenase family member 8): inhibitor; biochemical pActivity 5.68
- NQO1 (NAD(P)H quinone dehydrogenase 1): inhibitor; biochemical pActivity 5.95
- MAP2K1 (mitogen-activated protein kinase kinase 1): inhibitor; biochemical pActivity 5.62
- MAP2K2 (mitogen-activated protein kinase kinase 2): inhibitor; biochemical pActivity 5.7
